Organism: Homo sapiens
Source: Human Phenotype Ontology gene annotations

Genes with this phenotype in their diseases (4):
- GPR35 (G protein-coupled receptor 35): Primary sclerosing cholangitis (ORPHA:171, frequent)
- MST1 (macrophage stimulating 1): Primary sclerosing cholangitis (ORPHA:171, frequent)
- SEMA4D (semaphorin 4D): Primary sclerosing cholangitis (ORPHA:171, frequent)
- TCF4 (transcription factor 4): Primary sclerosing cholangitis (ORPHA:171, frequent)

Phenotype: Dilated superficial abdominal veins
Increase in diameter of the veins located underneath the skin of the abdomen.
Identifier: HP:0030168
Synonyms: Dilatation of the superficial abdominal veins
Parent terms: is a Prominent superficial veins
